spermatogenic failure 102
Drosophila melanogaster, Alliance of Genome Resources disease annotations

A spermatogenic failure characterized by male infertility due to oligoasthenoteratozoospermia with sperm in reduced concentration that are immotile due to multiple morphologic abnormalities of the flagella, including absent, short, coiled, and irregular-caliber flagella that has material basis in homozygous mutation in the CFAP206 gene on chromosome 6q15.

Identifier: DOID:0070731
Synonyms: SPGF102
Parent terms: is a autosomal recessive disease; is a spermatogenic failure
Evidence codes: IEA electronic annotation

Associated genes (1):
- CG13436 (uncharacterized protein): implicated via orthology, IEA based on CFAP206 (Hsa)
